Organism: Homo sapiens
Source: DSigDB
Evidence: approved drug, PubChem bioassay activity

Targets (5):
- DRD1 (dopamine receptor D1): Potency 2.2387 uM
- CYP2D6 (cytochrome P450 family 2 subfamily D member 6 (gene/pseudogene)): Potency 3.1623 uM; Potency 3.9811 uM; Potency 15.8489 uM
- CYP1A2 (cytochrome P450 family 1 subfamily A member 2)
- ALDH1A1 (aldehyde dehydrogenase 1 family member A1): Potency 17.7828 uM
- KCNH2 (potassium voltage-gated channel subfamily H member 2): IC50 6.45654 uM

Compound: doxepin
